# Ichthyosis acquired

Organism: Homo sapiens
Source: Enrichr library Rare Diseases AutoRIF ARCHS4 Predictions
Set type: genes associated with a disease
Resource: https://amp.pharm.mssm.edu/geneshot/

Genes (200):
ABCG8, ACADVL, ACOT12, ACSL1, ACSM5, ACTN4, ADAM15, ADH1A, ADIPOR2, AFM, AGPAT3, AGXT, AGXT2, AKR1C4, AKT1, ALB, ALDH3A2, ALDH4A1, AMDHD1, ANAPC2, ANGPTL3, ANKRD52, ANO6, AOX1, APH1A,
APOA5, APOC1, APOC4-APOC2, ARG1, ARHGEF11, BAG6, BHMT2, BLTP2, C3P1, C4A, C4B, C4BPA, C6, C8A, C8B, C9, CAPN1, CAPNS1, CDC42BPB, CENPB, CERS2, CES1, CFB, CFH, CFHR2,
CFHR4, CFHR5, CHMP4B, CLPTM1, CLUH, CMTR1, CNOT12, CPB2, CYP2A6, CYP2C8, CYP2C9, CYP2D6, CYP2E1, CYP4A11, CYP8B1, DLST, DNM2, DPYS, EIF4G1, EPHX1, ESRRA, F11, F13B, F2, F9,
FAM120A, FGA, FGB, FLII, FTCD, FURIN, GAK, GANAB, GNB2, GRINA, GYS2, H6PD, HAL, HAO1, HAO2, HDLBP, HGD, HP, HPD, HPR, HPX, HRG, HSD17B6, IFFO2, ILRUN,
INF2, INHBC, INPPL1, INTS1, ISY1-RAB43, ITIH1, ITIH4, ITPKC, JUP, KDM5C, KHNYN, KIF1C, KNG1, LAMP1, LDHD, LRP5, MAPKAPK2, MAT1A, MBL2, MFN2, MGAT4B, MINK1, MOGS, MTND4P20, MYH9,
MYO1C, NDST1, NFE2L1, NOP9, NUCB1, OGDH, OGFR, ORM1, ORM2, P4HB, PACSIN2, PAH, PC, PCNX3, PERP, PHRF1, PIEZO1, PKP3, PLEKHM2, PLG, PLGLB2, PLXNB2, PON1, POR, PPP6R1,
PROC, RAB35, RAD23B, RP4-608O15.3, RP5-966M1.6, RXRA, SAA4, SACK1G, SACK1H, SBF1, SBNO2, SCAF1, SCARB1, SDC1, SDF4, SEC16A, SEC16B, SEC61A1, SEPTIN9, SERPINA4, SERPINC1, SHMT1, SLC22A1, SLC22A7, SLC25A47,
SLC2A2, SLC4A2, SLCO1B1, SMG5, STEAP3, SULT2A1, SUPT6H, TAOK2, TAT, TBC1D9B, TDO2, TLN1, TMBIM1, TMEM127, TMEM63B, TRIM25, TSKU, UGT1A4, UGT2B4, UGT2B7, UPF1, UROC1, VTN, WDR81, ZDHHC5
